microRNA set: activation of protein kinase C activity (GO:1990051)
Species: Mus musculus
Database: miEAA, GO Annotations indirect mature

microRNAs (3):
mmu-miR-24-3p, mmu-miR-324-3p, mmu-miR-134-5p
